Set: striated muscle myosin thick filament (GO:0005863)
Species: Caenorhabditis elegans
Database: WormEnrichr library GO Cellular Component AutoRIF
Set type: genes linked to the term through PubMed papers that mention both

Genes (15):
- pat-6 (Paralyzed arrest at two-fold protein 6)
- hal-3 (uncharacterized protein)
- myo-3 (Myosin-3)
- scpl-1 (CTD small phosphatase-like protein 1)
- unc-98 (Zinc finger protein unc-98)
- cpna-1 (Copine family protein 1)
- unc-54 (Myosin-4)
- atn-1 (Alpha-actinin, sarcomeric)
- unc-22 (Twitchin;non-specific serine/threonine protein kinase)
- unc-97 (LIM domain-containing protein unc-97)
- lim-9 (LIM domain protein;LIM zinc-binding domain-containing protein;Protein espinas)
- F26E4.7 (FAS1 domain-containing protein)
- unc-15 (Paramyosin)
- unc-96 (CRE-UNC-96 protein)
- igdb-2 (Ig-like and fibronectin type-III domain-containing protein 2)
